# ENL 26711339 ChIP-Seq SEM Human Blood Leukemia

Organism: Homo sapiens
Source: Enrichr library ChEA 2022
Set type: target genes near binding peaks of a transcription factor in ChIP experiments
Resource: https://maayanlab.cloud/chea3/

Genes (1523):
CHORDC1, APBA1, PELI2, C1D, GREM1, ARHGAP11B, HMGN1, LITAF, CEP120, PDCD6, SLC6A6, LRRC40, DRG1, PPM1H, DTL, DNAJB14, AFF1, IGFBP7, PAIP1, NOLC1, NAB1, JMJD1C, TMEM182, TMEM68, MSH2,
EPB41, TRIM24, MSI2, DGUOK, LPAR5, CHPT1, PHC3, RGMB, LEMD3, PHF21A, ZNF708, CHD2, WWOX, RBKS, CACHD1, TPH2, EIF4E, HNRNPR, CNOT2, AUTS2, PSMA4, MKRN2, PPFIA1, EXO1, RRP1,
TSLIG1, CDCA7, MGAT4A, TG, PIK3CD, CDC42EP3, RHOH, CREBZF, LAT2, FEM1C, CLASP1, NT5E, TNPO1, FKBP5, BCL2, MACF1, OCA2, ARHGAP15, PMP22, BCL11A, ALCAM, BAZ1B, UBE2T, AFF3, GPC6,
ZFAT, NUP88, PKD2, GOLGA4, ARHGAP10, CYP51A1, ROBO1, DEK, CYB5B, ZDHHC2, KIAA1586, AHI1, PAX6, PSMA3, SMARCA2, SMPD4, QPRT, ANKRD13C, ESCO1, MINPP1, HSPA4, RBM12B, NBPF8, SERINC5, PCYT1A,
DCST1, TRMT61B, MED13L, CEP170, ARID1B, SLC11A2, NDUFV1, MTO1, RPS6KA2, ZNF800, KLHL15, ANKRD17, PEBP1, UBTF, NCK2, HNRNPD, IGF2BP3, BLM, MAD2L1, SYT1, CLEC14A, CITED2, PPFIBP1, DALRD3, WDR33,
SOX4, PRDM2, ZNF700, BCL2L11, FRAT1, DIAPH1, CCDC47, ALDH16A1, RFT1, HIVEP2, CCPG1, AVEN, LRRK1, UBL3, DOCK10, GRSF1, WASF1, SLAIN1, ITGAV, AP3B1, PCBP1, PMF1, KIAA2013, SNX14, STIM2,
MRPL50, PTPN4, EIF4ENIF1, PTAR1, HEXIM1, MRFAP1L1, LCOR, RYR3, SFT2D3, JARID2, ENO1, PIGB, ING3, RANBP6, ARL3, TRHDE, CCDC86, NF1, RRM2B, AKNA, ZNF438, TBL1XR1, WTAP, CROCC, PLEKHM1,
ST7L, MBP, AEBP2, EAF2, ARID2, ZNF516, HYDIN, IER2, KLRK1, MYB, EDEM1, ARHGEF12, PPP3CC, RGPD2, RUNX2, PRICKLE2, BACH1, LRBA, TMEM154, PRKAG1, FLI1, HSPA4L, IRF2, CHD7, KHDC1,
ADCY9, TWSG1, LEF1, ZFP36L2, SNX25, RIPK2, PLEKHM2, SLAIN2, SEC23A, SPRY4, TRIO, SNRNP40, PTK2B, FANCL, PJA2, KCNQ1, MATR3, TRPM7, PDE12, ZNF398, SRGN, UBE2E3, DDX51, TEC, GTPBP8,
CDC27, LRCH1, ZCCHC8, GAK, ZBTB5, PHTF1, ERGIC1, ZMIZ1, GBE1, AASDH, RAB40B, MORF4L1, GLI1, MKLN1, ZHX2, ATG5, ZNF714, UGDH, RB1CC1, KIAA0586, RPL31, FAM53B, USP1, DDX60L, CD164,
CASP8, HEXB, CTCF, ZNF365, SEC63, GLMN, CYTH1, PIK3CG, HDAC2, EEF1G, CTNNBL1, RFX1, BAZ2B, BTBD7, RECK, SIVA1, TTC38, PLXDC2, HINT1, ABHD12, NNT, KIF5B, ITGB8, NDUFC1, DNM2,
KCNQ5, IFIT5, COMMD10, PACS1, CLEC2B, ALKBH5, USP13, FAIM, TOP3A, PSPC1, BOP1, SMURF1, KCNH6, FXN, DNAH17, ERP44, BUB3, RNF34, MAP3K8, YTHDF3, SLC2A12, HOXA3, CFLAR, HIF1A, SPRY2,
NIN, ABCC11, FYTTD1, XYLT1, NPAT, ANKMY1, SACM1L, ACOX3, AMD1, KIF18A, NIPBL, CDH23, BID, BTG1, INSR, RALGDS, GDI2, MMP14, VPS54, IGF2BP2, TMEM117, PLEK, KLF3, ADAM11, TFPT,
ANKRD44, HSPH1, SOS1, OPN3, TFAP2A, CD72, SUPT3H, PDXDC1, SCLT1, OTUD4, CPEB2, HHEX, CYFIP1, ACADM, KCMF1, ANKRD26, ACTN4, CDC42SE2, RNF146, KCTD20, LIMS1, IFNAR1, GNB4, LARS2, HECTD1,
SLC20A1, RTN4, ZFP36L1, IFT122, CDC50A, RBM33, RPL21, GLG1, MYL12A, DHX9, PIK3CA, SLC16A1, NUCLEOLIN, ARRDC3, ATAD5, PRKCB, LBR, IGF1R, NUDT3, HMGA2, DDAH2, HELB, TIAM1, PLEKHF2, ZMYND11,
RAVER2, NTRK2, MDN1, ZNF280D, CD81, PPM1B, ZFP91, FOXK2, MAPRE2, GSK3B, PELI1, TMEM107, PTTG1, NFX1, TWIST1, ITGAD, PHF19, RPRD2, IDH2, PSD4, ARF6, GTF2I, GRK5, RSBN1L, ZNF217,
RBBP8, DICER1, PTPN1, SETD7, SEMA6A, ERBB2, CTTNBP2, DNM1L, SLAMF1, FOXP1, TLE4, PRPF39, ZFX, NEDD1, COX18, E2F5, FNTB, BTBD1, ATP8A1, ANAPC2, STAG1, CISD1, STAG2, GJC1, FNBP1L,
EZH2, BCL6, RAB33B, NDUFV2, VPS13B, ANGEL2, CREB1, GPX1, ZNF638, PDCD7, STT3B, GAS7, CACNB4, CALM2, PANK1, PICALM, PSMD12, ZNF493, CRMP1, REEP3, LRRFIP2, MTAP, FOSL2, ARHGEF4, PARK7,
HADH, WDHD1, DUSP22, VEZT, SLMAP, PRICKLE1, RFX3, TBK1, SNRPA1, CCNH, MAN2A1, FANK1, ZNF91, CCNT1, HSPB7, INTS3, OSBPL8, ZCCHC2, FLT3, STXBP5, CSNK1G3, SRPK2, SETD2, GRB2, RABGAP1L,
ANKRD28, DDHD1, PFDN1, PANX1, PAK2, KLHL20, ZNF10, HIPK3, PDCD6IP, DPYD, ROCK1, AASS, LARP1, KIF20B, CCNI, B3GALNT2, ADIPOR2, ASAP2, SMAD1, IL7R, USP43, SH3RF1, SERP1, ARID3A, ETNK1,
PSMB2, EXOSC8, DRC4, RGL1, RFC2, ANP32E, HP1BP3, TNPO3, FAM120AOS, MAP4K4, UGCG, PTGER4, SFT2D1, FIP1L1, TOX, PABPN1, GPM6B, TSPYL1, ATP2B4, SLC43A2, ZNF669, SLC25A40, SMC3, EPS15, CCNJ,
SLC25A3, RASGEF1A, RBM5, EVL, DTWD1, ADORA2A, SSU72, STK39, RPS6KA3, ZNF100, PTPRC, ALDH9A1, CASP8AP2, HDAC9, DNAJC2, FNIP2, RGS2, RBM43, ZC3H4, TRAK2, PTPN13, ADH5, BCAT1, ELAC1, MAPK6,
UHRF2, AAK1, ZC3H12D, ZC3H12C, LIN7C, TOR1AIP1, CDKN1B, MTMR12, XPOT, TRAF3IP2, GPT2, GJA5, DSCC1, CDKN1A, ZEB2, FBXO11, WDR74, THUMPD1, PLCG2, CPSF3, TTL, RNF7, POFUT4, NUDCD2, PSMA1,
BLK, ARL15, CD2AP, GSN, TM9SF3, CPSF6, PPP3R1, PCDHGA2, RAD21, FHL1, HNRNPF, MAP4K3, TCTA, MEX3C, EIF2S1, CRTAP, ELF1, SEMA3A, CKS2, LPIN2, XBP1, UBE2N, MCFD2, TCL1A, IRF2BP2,
TMEM123, GNL3, CRKL, RPL4, DEPDC1B, TNRC6B, AP3S1, SMYD4, AGGF1, ZMYM6, ITSN2, PGM2, RWDD1, NEK9, ZNF22, DOCK7, IMMP1L, CARHSP1, SETD5, FDFT1, RPL22, WDR47, SSBP2, SKP2, PHACTR4,
TBL3, NR6A1, PAX5, LHPP, DRC8, CCNB1IP1, FBXO45, SLC25A32, SH3GLB1, EGLN1, ST6GAL1, MGAT2, RAB18, KLHL24, ROGDI, AASDHPPT, RTN4R, CHST11, FAM107B, PUS10, POU2F1, RCBTB2, ARID4A, GTF3C2, PRPF38B,
CCDC69, SEPSECS, HMGXB3, ID2, PAFAH1B1, SOD2, TXNRD1, SIAH2, RAD52, PREX1, ATRNL1, USP38, FOXN2, KHDRBS1, MYH9, STOX1, SMAP2, SMARCA5, GRK4, TM2D3, SNRPG, ATG3, AMMECR1, TBXAS1, SNAPC5,
MBOAT1, CCT8, NAP1L4, NUP43, RUNX1, MEF2C, DIP2B, MRPL4, ZNF791, ZNF253, MRPS27, CALR3, USP34, PLD1, E2F7, SLC27A2, PDE7A, FLT1, PER3, PRKACB, PRKCE, ATP2A2, THAP4, PTEN, SMARCC1,
ACBD5, KLHDC2, EYA3, AKIRIN2, RGS20, SHE, MIER3, SERINC1, TMC6, BCAS4, DUSP19, SOX11, NR3C1, WDR4, FAM120A, ETS2, HERC4, CDKN2C, CEP78, GRB10, KNTC1, OSBP, ARHGDIB, GOLIM4, MED15,
MAPK14, HMBOX1, ARIH1, CBLB, CREB3L2, TMF1, NACA, SIPA1L3, NINJ2, HOOK3, TRIM59, HSH2D, GABPA, NUMA1, ZMPSTE24, SCCPDH, CDKAL1, DHX40, ORMDL1, SLC38A1, NFKB1, RPL27A, VPS13A, STK17B, SLC35F5,
FANCM, LIN54, RCSD1, PARP15, TTC14, ZNRF1, RNF111, FGFR1OP2, HPSE2, LIPC, GAB2, ATP8B4, TAF12, RAP2B, WEE1, RPL12, TRAPPC2, PTGES3, MPZL1, PPP2R5A, TSPAN14, CANX, CD244, MED11, KTN1,
ARID5B, TMEM65, ZNF266, ELOVL6, IKZF1, ATXN7, DDX17, APOLD1, FNDC3A, ARF4, MRPL33, SH3BP2, RSL1D1, GOLPH3, HSPD1, SDCBP, STK10, FZD3, GLRX5, NSMAF, RNF145, CNOT6L, IFI16, SPAG9, NETO2,
PPP1R2, PPP1R12A, FDX1, RAB17, COX7A2L, EMB, PIK3R1, HPCAL1, RNF220, ADAR, TTC19, TBCA, LEO1, CLK1, CUL1, SLC35A3, LPIN1, MANEA, FAM114A2, CCNT2, GPR176, CCNC, IRF1, MTHFD2, RASGRP3,
NGLY1, SESN1, FZD1, SF3B1, PALLD, DGKD, ABHD3, BICC1, IRAK3, TAOK3, DMWD, RAPGEF6, OCIAD1, ZNF682, WASL, EPB41L2, PBX3, CCNB2, CCND3, PPA2, SEPTIN6, MDFIC, ATP10D, PTPRR, ZNF200,
SEC22B, SS18, SPCS1, ZNF639, ATF7IP, NUCKS1, SERINC2, UBXN11, YY1AP1, DMXL1, INPP5A, GNAS, WHAMM, SIRT1, STAMBPL1, KAZALD1, ASAH1, OSGEPL1, BEND4, TMCO1, CCDC7, TXNDC16, TLR9, TTF1, EIF4G3,
ARL6IP5, RNF11, MAP3K1, CAMK2D, RASSF3, XRCC4, ZC3HAV1, TBCD, IER5, ITPR2, GALNT7, ZBTB10, FRYL, ANP32A, MXRA7, FBXW7, MIA3, CLK3, ATP1B3, FUT8, ARHGEF6, STIM1, VDAC1, SNX5, TIA1,
ZMYM5, CCNL1, ZNF143, MEIS1, EED, OSGIN2, ZNF248, ARID4B, CSNK1A1, TRPM2, EEA1, RPL18, SEH1L, DDX19B, POFUT3, RBMS1, AGPAT5, YAF2, TUBA1B, KCTD3, TPR, FAM78A, USP47, DIS3L, EBF1,
TXNDC12, OLA1, LIN9, ASB3, WDR37, WDR76, HMGB1, RANBP9, UGT3A2, MEF2A, MAT2B, PFDN2, GRID1, LYPLA1, BACH2, HLX, PPAT, CHSY1, SF3B3, SAE1, METTL9, SCFD1, MYC, FAHD1, ZNF33A,
ZMYND8, ECHDC1, APBB1IP, PHIP, LATS1, CGGBP1, SOCS6, USP53, UBASH3B, RNF130, DLGAP1, ZBTB25, ZNF688, BCL2L1, DNAJB12, APTX, RNF168, MRC2, SMC6, ACAD11, PM20D2, RBM15, DMTF1, NEK1, GPBP1,
AIF1L, CAPN7, LRRC1, EEF1A1, EPC1, BCL7A, CD96, NDUFAF2, ZNF443, L3MBTL3, PDE4DIP, PRDM10, PPP3CB, MAP1LC3B2, IPO11, TGFBR2, CIITA, BTG3, NFATC3, ZNF730, GTF3C5, TOP1, SP100, SLTM, SLC39A8,
SLC39A9, GNB1, KCNAB2, TSN, POLR1D, CNIH4, HSD17B12, SFMBT1, ADARB1, SH3PXD2A, VGLL4, ADAMTS17, RNF38, RCC1, LRRC8C, SAV1, MTPAP, GANC, TXNDC9, TMT1A, KIF13A, SLK, PCM1, CEP250, MTCH2,
RPS6KA1, UBA2, JMY, MCL1, U2AF1, RAPGEF1, REL, ADAMTS18, TAPT1, CRTC3, PBX1, RAB9A, MAFG, LGMN, TRIM25, PELO, MCCC1, CLIC4, WIPF1, PTCH1, NUDT5, BMP2K, MGAT5, SEMA5B, AKAP9,
PHF10, BICD1, CBR4, TBC1D14, HNRNPH1, TXNDC5, MYCBP2, THUMPD2, TMEM41B, PPP3CA, TOP2A, EIF2AK2, FNIP1, LETM1, SPN, TNKS2, ARAP2, CCL28, CLIP1, ID3, ANKRD12, APIP, PPIL3, NCK1, MGST2,
BSN, HNRNPK, MCM9, MAGOHB, RPS29, FCHSD2, ENC1, BHLHE41, TCF7, CCDC88A, FAM168A, RB1, ITGA4, SLC39A1, LAPTM5, ARV1, FTO, USP15, VRK2, DST, ATP9B, BIRC6, SNX13, UBE2L3, LEPROTL1,
TSHZ1, FBLN5, RSRC2, AKAP13, TRA2B, CBFB, SATB1, ST3GAL1, FEM1B, WNK1, PPM1K, THADA, PTP4A1, PIK3R3, TTC17, NFAT5, MASTL, MRPS30, REST, TRIB2, GMNN, FAM43A, FUT4, RPL5, BNIP2,
P4HA1, SPIN4, BTBD10, RRM2, TAF3, HIP1, CPNE8, G3BP1, UBE2K, RERE, BMF, USP25, ATXN7L1, FBXL5, PLCL2, PITPNC1, RDX, LAPTM4A, DR1, SULT1A1, ADAM9, TOP2B, PIWIL4, EXOSC6, DYRK1A,
LNPEP, TRIM8, CUL3, SF3B5, G3BP2, CAPSL, USP8, CAPRIN1, TDRD3, PMM2, YWHAZ, BAZ1A, CTBP2, ARHGAP11A, FMNL3, OPRM1, CSNK1E, SENP2, ANKRD11, TSEN15, METTL8, SYCP2L, WDFY4, XPO1, TBC1D8,
ASH1L, IFFO2, CEACAM21, DAB2, NUFIP2, MAP3K5, MEMO1, MORN1, GNAQ, UST, CTNNB1, TMEM64, APP, SIK2, CNOT7, PSD3, NHLRC2, TUBA1A, MBNL3, TSC22D1, PROM1, ATF7, HIVEP3, MTDH, CSTF3,
WDR25, RREB1, DCK, PDE3B, EP400, CA5A, RSBN1, NARS2, SLC35F2, GTPBP10, CDC42, OIP5, ARL5B, MSL2, ZNF595, CP, JUND, MEIS2, RFXAP, AFG2B, TLK1, ACBD6, CASP3, ATP11B, SART3,
CEP76, NSUN6, DLEC1, DAD1, SPG7, HOMER1, GTF2A1, CACYBP, SUPT16H, RNF166, SLC12A2, DPY19L4, PCNT, MEGF6, DECR1, NCOR1, TTC39C, OTUD1, RAX2, RNF135, PDS5A, STK38, CDC37L1, FBXL4, PDS5B,
PHKB, GFI1, TMEM131, TBC1D2B, YLPM1, STC2, HMGB2, AGL, ASCC3, ERICH1, FAF1, MDM2, STAG3, SHPRH, EXOC3, UBE3A, TLN1, IDI1, LMNB1, DTX2, RC3H2, MAML1, PCNA, LYN, PRKCH,
ZNF706, RRAS2, XPO5, CDK6, SNX30, COL19A1, NME1-NME2, SYNCRIP, BRIP1, DDX28, ASPH, PTMA, BMPR2, FRMD4B, ETV6, KLRC2, RNF139, BEND6, MBNL1, ERG, PHF3, SPAST, HAT1, MTMR10, ABCA12,
ATAD2B, DCP2, HMGCR, ZFC3H1, DLG1, PNRC2, TGFBRAP1, NSMCE2, DENND3, FOXO3, SUPV3L1, BMPR1A, EIF4A2, ADK, EPS8, BTN3A3, BBX, ATP2C1, PPM1L, MYO9B, HS2ST1, CLEC9A, MANBA, BZW1, GABPB1,
TTC1, LRCH3, GAB1, ANAPC5, FAM184B, TRAPPC9, ZNF804A, SHOC2, ASPM, PLEKHO1, CDKN3, MRPS28, XRN1, USP24, GPHN, KIF23, PIK3AP1, SEC31A, HMX3, KIF11, ZNF326, TET2, CXXC5, USP6NL, IRS1,
YY1, PSMD14, ADAM10, DOCK11, HSF2, AGPS, MYT1L, BAG2, UNK, DHDDS, CSGALNACT2, MFN2, NDUFC2, TOMM20, SYK, SLC3A2, GALNT2, RAD51C, IKZF2, HLTF, ABCB10, GOLM1, RHOA, FNBP4, CETP,
THAP9, WSB1, TTBK2, SMC4, TTC7A, GRK6, CRLF3, SSH2, MIER1, CENPV, KCNIP1, POLE2, CEP350, BANK1, ELOVL5, VPS29, NEK7, ALMS1, PAWR, UCHL5, TCP1, ITGB3BP, PLAC8, SRPRB, UBE2D3,
ZFYVE16, BRI3BP, RPS6KB2, UCK2, PSMD6, KLF7, GLS, TRIAP1, GAS1, TCF12, RAP1B, LSM14A, UBXN7, ZFYVE9, KIAA1958, ITPRIPL2, FBXW4, SPCS3, ST8SIA4, SAP30, EIF4A1, ATXN2, SPTBN1, RNASEH2B, CHD1L,
TSC22D2, RAB10, REEP1, PPP1R15B, FHOD3, MAK16, PXK, ELF2, TMSB4X, ZCCHC7, UXS1, PTPN9, HSPA5, CAND1, PAN3, DDHD2, LRRC8B, NFYB, UBE2F, BSDC1, DPM1, PRKCA, PTPN6, FMNL2, SPRYD4,
MYL12B, RAF1, ZBTB35, ARHGAP25, UBQLN1, PSPH, BCL3, ATP11C, LMO4, REV3L, RASSF1, POP4, MUC4, SENP6, GNAI1, ZNF431, EXOC5, HNRNPU, VPS37B, FADS2, KIF2C, MAP2K1, SEPTIN9, EYA1, MTMR2,
DEPDC1, SPTLC2, MED17, VDAC2, EDEM3, THAP5, PPP2R5C, CHD9, IBTK, TWF1, SNRPC, ANKRD33B, KRIT1, NDUFB1, RAB6A, CAMK1D, RNF125, PUM1, POLR3F, USP3, DPYSL2, NOG, MND1, HPS3, RBM42,
CDCA4, FGFBP3, INO80D, CTSC, AKAP8, UHRF1, PCNP, GPR63, NR4A2, FBXO33, TMX1, MTIF3, FYN, TMPO, MED12L, UPF2, ZMAT3, MELK, ZNF684, CNNM4, ACTL6A, KCNK12, GLOD4

Study: PMID:26711339
